Organism: Mus musculus
Source: Gene Ontology annotations
Aspect: molecular function
Evidence codes: IEA electronic annotation; ISO sequence orthology

Genes annotated directly (1):
- Aacs (acetoacetyl-CoA synthetase): enables, ISO

Genes annotated directly: enables, IEA (4):
- Acss3 (acyl-CoA synthetase short-chain family member 3)
- Acsm2 (acyl-CoA synthetase medium-chain family member 2)
- Acsm1 (acyl-CoA synthetase medium-chain family member 1)
- Acsm3 (acyl-CoA synthetase medium-chain family member 3)

Further genes annotated to more specific terms (2):
- Acss1 (acyl-CoA synthetase short-chain family member 1)
- Acss2 (acyl-CoA synthetase short-chain family member 2)

GO term: short-chain fatty acid-CoA ligase activity
Catalysis of the reaction: a short-chain fatty acid + ATP + CoA = a short-chain fatty acyl-CoA + AMP + diphosphate. A short-chain fatty acid has an aliphatic tail containing fewer than 6 carbons.
Identifier: GO:0031955
Synonyms: short-chain fatty-acid-CoA ligase activity; short-chain-fatty-acid-CoA ligase activity
Parent terms: is a fatty acid-CoA ligase activity
Child terms with annotated genes: 2-methylbutanoate-CoA ligase activity (1); propionate-CoA ligase activity (4)
